Organism: Xenopus laevis
Source: Alliance of Genome Resources disease annotations
Evidence codes: IEA electronic annotation

Associated genes (2):
- fmo3.S (flavin containing dimethylaniline monoxygenase 3 S homeolog): implicated via orthology, IEA based on FMO3 (Hsa)
- fmo3.L (flavin containing dimethylaniline monoxygenase 3 L homeolog): implicated via orthology, IEA based on FMO3 (Hsa)

Disease: trimethylaminuria
An inherited metabolic disorder characterized by the inability to break down trimethylamine and has material basis in homozygous or compound heterozygous mutation in the gene encoding flavin-containing monooxygenase-3 on chromosome 1q24.
Identifier: DOID:0080361
Synonyms: fish malodor syndrome; fish odor syndrome; FMO3-related disorder; FMO3-RELATED DISORDERS; stale fish syndrome; TMAU
Parent terms: is a autosomal recessive disease; is a inherited metabolic disorder
